Organism: Homo sapiens
Source: Harmonizome dataset DisGeNET Gene-Disease Associations
Set type: disease
Association: gene-disease associations curated from genetic association studies
Measurement: genetic association by data aggregation from genome-wide association and other genetic association studies

Genes (62):
ACO2, AIFM1, AMN, ARNT, ASCC2, ATF6, BAD, CASP9, CCDC6, CNGA3, CNGB3, COX8A, CREBBP, CRP, CUX1, DNM1L, DYRK3, EIF4E, ELF3, ERG, F11, F9, FGF14, FMO1, G6PD,
GDF2, GNAT2, GOLGB1, GSTT1, HYLS1, IK, INS, LOC101060233, MBD4, MED1, MTRR, NAA50, NFKB2, NR2E3, OAS3, OPA1, OPA3, OPN1LW, OPN1MW, OPN1MW2, OPN1SW, PAG1, PCBP4, PDE6H, PMEL,
PON1, PTCH1, PTCRA, RET, SART3, SDHC, SDHD, SND1, TAS2R38, TDRD9, TEX28, TPX2

Gene set: Color Blindness
A blindness that is characterized by the inability or decreased ability to see color, or perceive color differences, under normal lighting conditions. (Human Disease Ontology, DOID_13399)
Link: https://www.disgenet.org/browser/0/1/0/C0751042
